Set: leprosy
Species: Homo sapiens
Database: Harmonizome dataset GeneRIF Biological Term Annotations
Description: A chronic granulomatous infection caused by MYCOBACTERIUM LEPRAE. The granulomatous lesions are manifested in the skin, the mucous membranes, and the peripheral nerves. Two polar or principal types are lepromatous and tuberculoid. (Experimental Factor Ontology, EFO_0001054)
Set type: biological term
Association: gene-biological term associations from literature-supported statements describing functions of genes
Measurement: association by literature curation

Genes (75):
FCN2, CYP2E1, MIR21, FOXP3, LACC1, TLR4, IFNG, DEFB103B, CBLB, IRGM, CD209, NEBL, NINJ1, CD1B, TLR2, HLA-DRB4, IL12B, IL17A, LGALS3, IL23R, HLA-A, IL12RB2, LCK, DDX39B, PTPN22,
LRRK2, CCDC122, IL6, DEFB1, BCL10, TOLLIP, SLC11A1, TAP1, IL17F, CCL11, CTLA4, SLAMF1, MIR181A1, KRT10, NOD2, LTA4H, IDO1, FCN1, PRKN, MRC1, BTNL2, RAB32, HLA-DRB1, APOH, CUBN,
GSTM1, IL18R1, NOS2, NLRP1, NOD1, LTA, IFNGR1, VDR, KIR2DL3, TGFB1, TLR1, HLA-B, IL5, PACRG, TNF, MICA, HLA-DQB1, CASP3, IL12RB1, ZAP70, CFH, MASP2, MBL2, IL4, IL10
